# negative regulation of protein localization to cell surface (GO:2000009)

Organism: Homo sapiens
Source: miEAA, GO Annotations indirect mature

microRNAs (170):
hsa-miR-92a-3p, hsa-miR-548b-5p, hsa-miR-3183, hsa-miR-6826-3p, hsa-miR-6892-3p, hsa-miR-548d-3p, hsa-miR-3925-5p, hsa-miR-6873-3p, hsa-miR-650, hsa-miR-6751-3p, hsa-miR-501-5p, hsa-miR-3121-3p, hsa-miR-3160-3p, hsa-miR-548c-3p, hsa-miR-7110-3p, hsa-miR-4678, hsa-miR-455-3p, hsa-miR-558, hsa-miR-4327, hsa-miR-548t-5p, hsa-miR-548ab, hsa-miR-4652-3p, hsa-miR-548ae-5p, hsa-let-7e-5p, hsa-miR-4528,
hsa-miR-5011-5p, hsa-miR-548a-5p, hsa-miR-4446-5p, hsa-miR-376c-3p, hsa-miR-492, hsa-miR-205-3p, hsa-miR-1205, hsa-miR-103a-3p, hsa-miR-500a-5p, hsa-miR-106a-5p, hsa-let-7b-5p, hsa-miR-3158-5p, hsa-miR-30d-5p, hsa-miR-17-5p, hsa-miR-4799-5p, hsa-miR-130b-3p, hsa-miR-3612, hsa-miR-605-5p, hsa-miR-559, hsa-miR-6833-5p, hsa-miR-548y, hsa-miR-548bb-3p, hsa-miR-520a-5p, hsa-miR-6811-3p, hsa-miR-7843-3p,
hsa-miR-4257, hsa-miR-4668-5p, hsa-miR-5010-3p, hsa-miR-4786-3p, hsa-miR-6516-5p, hsa-miR-548k, hsa-miR-93-5p, hsa-miR-340-5p, hsa-miR-155-5p, hsa-miR-7-5p, hsa-miR-1296-5p, hsa-miR-548h-3p, hsa-miR-548w, hsa-miR-133a-3p, hsa-miR-98-5p, hsa-miR-4282, hsa-miR-3119, hsa-miR-8054, hsa-miR-548ap-5p, hsa-miR-6769b-3p, hsa-miR-548ak, hsa-miR-190a-3p, hsa-miR-4760-3p, hsa-miR-329-5p, hsa-miR-2114-3p,
hsa-miR-4710, hsa-miR-324-5p, hsa-miR-30e-5p, hsa-miR-17-3p, hsa-miR-4723-3p, hsa-miR-526b-3p, hsa-miR-6830-3p, hsa-miR-6499-3p, hsa-miR-548ad-5p, hsa-miR-548bb-5p, hsa-miR-376a-3p, hsa-miR-4695-5p, hsa-miR-205-5p, hsa-miR-30c-5p, hsa-miR-6086, hsa-miR-5587-5p, hsa-miR-5186, hsa-miR-3163, hsa-miR-106b-5p, hsa-miR-302a-5p, hsa-miR-6795-3p, hsa-miR-548au-5p, hsa-miR-1827, hsa-miR-20b-5p, hsa-miR-548az-5p,
hsa-miR-410-3p, hsa-miR-548as-3p, hsa-miR-3679-3p, hsa-miR-548as-5p, hsa-miR-548av-5p, hsa-miR-4477a, hsa-miR-4743-3p, hsa-miR-3924, hsa-miR-146a-5p, hsa-miR-4771, hsa-miR-548z, hsa-miR-6504-3p, hsa-miR-3919, hsa-miR-5007-3p, hsa-miR-656-3p, hsa-miR-548c-5p, hsa-miR-548aq-5p, hsa-miR-548am-5p, hsa-miR-1910-3p, hsa-miR-24-3p, hsa-miR-30a-5p, hsa-miR-4487, hsa-miR-4796-3p, hsa-miR-548ac, hsa-miR-124-3p,
hsa-miR-4281, hsa-miR-6511a-5p, hsa-miR-548l, hsa-miR-93-3p, hsa-miR-5590-3p, hsa-miR-6817-3p, hsa-miR-146b-5p, hsa-miR-142-5p, hsa-miR-6887-3p, hsa-miR-6807-5p, hsa-miR-548d-5p, hsa-let-7a-5p, hsa-miR-548ay-5p, hsa-miR-1-3p, hsa-miR-6823-3p, hsa-miR-339-5p, hsa-miR-1199-5p, hsa-miR-7855-5p, hsa-miR-423-5p, hsa-miR-548i, hsa-miR-20a-5p, hsa-miR-889-3p, hsa-miR-376b-3p, hsa-miR-377-5p, hsa-miR-922,
hsa-miR-3190-3p, hsa-miR-548h-5p, hsa-miR-665, hsa-miR-2113, hsa-miR-510-3p, hsa-miR-4494, hsa-miR-548j-5p, hsa-miR-548ar-5p, hsa-miR-4705, hsa-miR-1184, hsa-miR-26b-5p, hsa-miR-30b-5p, hsa-miR-519d-3p, hsa-miR-548o-5p, hsa-miR-7153-5p, hsa-miR-548m, hsa-miR-3180-5p, hsa-miR-525-5p, hsa-miR-126-5p, hsa-miR-2467-3p
